Organism: Homo sapiens
Source: Enrichr library DisGeNET
Set type: genes associated with a disease
Resource: https://www.disgenet.org

Genes (12):
ANO5, CAPN3, COL12A1, COL6A1, COL6A2, COL6A3, DMD, FKRP, LAMB1, LMNA, SGCG, VWF

Gene set: Bethlem myopathy
